# Complement Activation, Classical Pathway (GO:0006958)

Organism: Homo sapiens
Source: Enrichr library GO Biological Process 2026
Set type: genes annotated to a Gene Ontology biological process
Resource: http://www.geneontology.org/

Genes (9):
C1QA C1QB C1QC C1R C1S C2 C3 C4A C5
